# Pitt-Hopkins syndrome

Organism: Homo sapiens
Source: Alliance of Genome Resources disease annotations
Evidence codes: IAGP association of genotype and phenotype; IEA electronic annotation

A syndrome characterized by intellectual disability and developmental delay, breathing problems, recurrent seizures, and distinctive facial features and that has material basis in heterozygous de novo mutations in the TCF4 gene in chromosome 18q21.

Associated genes (3):
- TCF12 (transcription factor 12): implicated via orthology, IEA based on da (Dme)
- TCF3 (transcription factor 3): implicated via orthology, IEA based on da (Dme)
- TCF4 (transcription factor 4): implicated via orthology, IEA based on Tcf4 (Mmu), da (Dme), tcf4 (Dre) | implicated, IAGP

Further genes annotated to more specific terms (2):
- NRXN1 (neurexin 1)
- CNTNAP2 (contactin associated protein 2)

Identifier: DOID:0060488
Synonyms: PTHS; severe epileptic encephalopathy, with autonomic dysfunction; syndromal mental retardation, with intermittent hyperventilation
Parent terms: is a autosomal dominant disease; is a intellectual disability; is a epilepsy; is a syndrome; is a Hyperventilation
Child terms with annotated genes: cortical dysplasia-focal epilepsy syndrome (1); Pitt-Hopkins-like syndrome 2 (1)
